PMC6105627-PHY2-6-e13831-s001.xlsx-Supplementary Table 8-ATII Cell Genes Down-Regulated By CytoMix But Up-Regulatd By MSCs
Homo sapiens, Enrichr library Rummagene signatures

Study: PMC6105627
Set type: gene sets mined from supplementary tables of open-access papers
Resource: https://rummagene.com/

Labelled up (31):
- CYP2B6 (cytochrome P450 family 2 subfamily B member 6)
- GPX2 (glutathione peroxidase 2)
- NDNF (neuron derived neurotrophic factor)
- RBP1 (retinol binding protein 1)
- HES1 (hes family bHLH transcription factor 1)
- CST6 (cystatin E/M)
- SERPINE2 (serpin family E member 2)
- WIF1 (Wnt inhibitory factor 1)
- AGER (advanced glycosylation end-product specific receptor)
- EMP2 (epithelial membrane protein 2)
- LAMA3 (laminin subunit alpha 3)
- CSTA (cystatin A)
- CTSE (cathepsin E)
- IGFBP2 (insulin like growth factor binding protein 2)
- LMCD1 (LIM and cysteine rich domains 1)
- SFTPB (surfactant protein B)
- OLFML3 (olfactomedin like 3)
- KLHL24 (kelch like family member 24)
- FOLR1 (folate receptor alpha)
- ITM2C (integral membrane protein 2C)
- TGFBI (transforming growth factor beta induced)
- KRT17 (keratin 17)
- PBX3 (PBX homeobox 3)
- LBH (LBH regulator of Wnt signaling pathway)
- DLC1 (DLC1 Rho GTPase activating protein)
- MMP10 (matrix metallopeptidase 10)
- ARL4C (ARF like GTPase 4C)
- CACNA2D2 (calcium voltage-gated channel auxiliary subunit alpha2delta 2)
- DPM3 (dolichyl-phosphate mannosyltransferase subunit 3, regulatory)
- TIMP3 (TIMP metallopeptidase inhibitor 3)
- CCN2 (cellular communication network factor 2)
